Relations of Homo sapiens C7 in curated interaction databases, through Pathway Commons

C7 interacts with C5 (IntAct/BioGRID/HPRD) [PMID 1387399, 30552328]; C6 (IntAct) [PMID 30552328]; C8A (IntAct) [PMID 30552328]; C8B (IntAct) [PMID 30552328]; C8G (IntAct) [PMID 30552328]; C9 (IntAct) [PMID 30552328]; CCDC141 (BioGRID) [PMID 33961781]; CFTR (IntAct) [PMID 35156780]; CLU (BioGRID/HPRD) [PMID 8345200]; FABP6 (BioGRID) [PMID 33961781]; NTRK1 (BioGRID) [PMID 25921289]; PLG (BioGRID/HPRD) [PMID 7814888].
C7 is in a complex with C6 (IntAct) [PMID 14681455, 26489954, 26841837, 30552328, 34667172]; C8A (IntAct) [PMID 14681455, 26489954, 26841837, 30552328, 34667172]; C8B (IntAct) [PMID 14681455, 26489954, 26841837, 30552328, 34667172]; C8G (IntAct) [PMID 14681455, 26489954, 26841837, 30552328, 34667172]; C9 (IntAct) [PMID 14681455, 26489954, 26841837, 30552328, 34667172].